# MP:0000435 shortened head

Organism: Mus musculus
Source: Enrichr library MGI Mammalian Phenotype 2017
Set type: genes associated with a phenotype

Genes (28):
Ddr2, Gsx1, Bpnt2, Sox9, Maf, Axin1, Nek1, Cyp51, Col11a1, Kat6b, Tcof1, Tbx15, Bdnf, Cacna1s, Gusb, Axin2, Spred1, Ednra, Ski, Col2a1, Hmga2, Ptch1, Msx1, Alx1, Chuk,
Nipbl, Psip1, Fgfr2
